Gene set: PMC6769940 F1
Species: Homo sapiens
Database: Enrichr library PFOCR Pathways 2023
Study: PMC6769940
Set type: genes read from a pathway figure of a published paper
Resource: https://pfocr.wikipathways.org/

Genes (9):
- CYP2E1 (cytochrome P450 family 2 subfamily E member 1)
- ERO1A (endoplasmic reticulum oxidoreductase 1 alpha)
- IGF1 (insulin like growth factor 1)
- IGF1R (insulin like growth factor 1 receptor)
- IRS1 (insulin receptor substrate 1)
- IRS2 (insulin receptor substrate 2)
- KEAP1 (kelch like ECH associated protein 1)
- MAF (MAF bZIP transcription factor)
- MTOR (mechanistic target of rapamycin kinase)
